Organism: Gallus gallus
Source: Gene Ontology annotations
Aspect: biological process
Evidence codes: IEA electronic annotation

Genes annotated directly (2):
- MIXL1 (Mix paired-like homeobox): involved in, IEA
- MYB (MYB proto-oncogene, transcription factor): involved in, IEA

Further genes annotated to more specific terms (7):
DPF2, HES1, HSPA9, NFE2L2, NOTCH1, PCID2, TCF15

GO term: negative regulation of hematopoietic progenitor cell differentiation
Any process that stops, prevents or reduces the frequency, rate or extent of hematopoietic progenitor cell differentiation.
Identifier: GO:1901533
Synonyms: down regulation of haematopoietic progenitor cell differentiation; down regulation of haemopoietic progenitor cell differentiation; down regulation of hemopoietic progenitor cell differentiation; down-regulation of haematopoietic progenitor cell differentiation; down-regulation of haemopoietic progenitor cell differentiation; down-regulation of hemopoietic progenitor cell differentiation
Parent terms: is a negative regulation of cell differentiation; is a regulation of hematopoietic progenitor cell differentiation
Regulates: negatively regulates hematopoietic progenitor cell differentiation
Child terms with annotated genes: negative regulation of hematopoietic stem cell differentiation (3); negative regulation of myeloid progenitor cell differentiation (1); negative regulation of lymphoid progenitor cell differentiation (3)
